MPIG6B (Homo sapiens): relations recorded in curated interaction databases

MPIG6B interacts with ABL2 (IntAct) [PMID 23322602]; PTPN11 (IntAct/BioGRID/HPRD) [PMID 11544253]; PTPN6 (IntAct/BioGRID/HPRD) [PMID 11544253].